microRNA set: NONHSAG019744
Species: Homo sapiens
Database: miEAA, NPInter mature

microRNAs (7):
hsa-miR-15b-5p hsa-miR-16-1-3p hsa-miR-195-3p hsa-miR-296-3p hsa-miR-424-5p hsa-miR-497-3p hsa-miR-503-3p
